Gene set: LINC01324
Species: Homo sapiens
Database: Enrichr library lncHUB lncRNA Co-Expression
Set type: genes whose expression correlates most with the named gene across public RNA-seq samples
Resource: https://amp.pharm.mssm.edu/lnchub/

Genes (100):
- NIM1K (NIM1 serine/threonine protein kinase)
- SMOC1 (SPARC related modular calcium binding 1)
- CRMP1 (collapsin response mediator protein 1)
- KLRC3 (killer cell lectin like receptor C3)
- FYN (FYN proto-oncogene, Src family tyrosine kinase)
- NCAM1 (neural cell adhesion molecule 1)
- FXYD6 (FXYD domain containing ion transport regulator 6)
- SMIM45 (small integral membrane protein 45)
- THRA (thyroid hormone receptor alpha)
- HEPACAM (hepatic and glial cell adhesion molecule)
- RNF112 (ring finger protein 112)
- PEA15 (proliferation and apoptosis adaptor protein 15)
- SHD (Src homology 2 domain containing transforming protein D)
- CLASP2 (cytoplasmic linker associated protein 2)
- CRB1 (crumbs cell polarity complex component 1)
- ELAVL3 (ELAV like RNA binding protein 3)
- HES6 (hes family bHLH transcription factor 6)
- SCN3A (sodium voltage-gated channel alpha subunit 3)
- SCD5 (stearoyl-CoA desaturase 5)
- GRID2 (glutamate ionotropic receptor delta type subunit 2)
- VSTM2B (V-set and transmembrane domain containing 2B)
- PAQR6 (progestin and adipoQ receptor family member 6)
- TLCD3B (TLC domain containing 3B)
- PHYHIPL (phytanoyl-CoA 2-hydroxylase interacting protein like)
- PMP2 (peripheral myelin protein 2)
- BEST3 (bestrophin 3)
- PHACTR3 (phosphatase and actin regulator 3)
- ZNF488 (zinc finger protein 488)
- GPR162 (G protein-coupled receptor 162)
- RAB41 (RAB41, member RAS oncogene family)
- RND2 (Rho family GTPase 2)
- TTYH1 (tweety family member 1)
- VIPR2 (vasoactive intestinal peptide receptor 2)
- NLGN2 (neuroligin 2)
- GRIK2 (glutamate ionotropic receptor kainate type subunit 2)
- GDAP1L1 (ganglioside induced differentiation associated protein 1 like 1)
- SRPK3 (SRSF protein kinase 3)
- SLITRK2 (SLIT and NTRK like family member 2)
- OPHN1 (oligophrenin 1)
- GPM6B (glycoprotein M6B)
- TMPRSS5 (transmembrane serine protease 5)
- VXN (vexin)
- GRIA4 (glutamate ionotropic receptor AMPA type subunit 4)
- MIR9-1HG (MIR9-1 host gene)
- OLIG2 (oligodendrocyte transcription factor 2)
- KCNJ10 (potassium inwardly rectifying channel subfamily J member 10)
- OLIG1 (oligodendrocyte transcription factor 1)
- SOX2 (SRY-box transcription factor 2)
- LSAMP (limbic system associated membrane protein)
- HEPN1 (hepatocellular carcinoma, down-regulated 1)
- SLAIN1 (SLAIN family member 1)
- EPHB1 (EPH receptor B1)
- ENHO (energy homeostasis associated)
- CMTM5 (CKLF like MARVEL transmembrane domain containing 5)
- LUZP2 (leucine zipper protein 2)
- PHGDH (phosphoglycerate dehydrogenase)
- RFTN2 (raftlin family member 2)
- GRIK4 (glutamate ionotropic receptor kainate type subunit 4)
- SIRT2 (sirtuin 2)
- PIANP (PILR alpha associated neural protein)
- ATP6V1G2 (ATPase H+ transporting V1 subunit G2)
- SHISA4 (shisa family member 4)
- PLXNB3 (plexin B3)
- RAP2A (RAP2A, member of RAS oncogene family)
- GRIA3 (glutamate ionotropic receptor AMPA type subunit 3)
- BCAN (brevican)
- FSD1 (fibronectin type III and SPRY domain containing 1)
- DCLK2 (doublecortin like kinase 2)
- PPP2R2B (protein phosphatase 2 regulatory subunit Bbeta)
- PFN2 (profilin 2)
- FAM13C (family with sequence similarity 13 member C)
- FAM181B (family with sequence similarity 181 member B)
- GFAP (glial fibrillary acidic protein)
- RAB33A (RAB33A, member RAS oncogene family)
- ASIC4 (acid sensing ion channel subunit family member 4)
- SCHIP1 (schwannomin interacting protein 1)
- QKI (QKI, KH domain containing RNA binding)
- GALNT13 (polypeptide N-acetylgalactosaminyltransferase 13)
- MTSS2 (MTSS I-BAR domain containing 2)
- ATAT1 (alpha tubulin acetyltransferase 1)
- MARCKS (myristoylated alanine rich protein kinase C substrate)
- GPR173 (G protein-coupled receptor 173)
- APC2 (APC regulator of Wnt signaling pathway 2)
- NDRG2 (NDRG family member 2)
- TSC22D4 (TSC22 domain family member 4)
- DNER (delta/notch like EGF repeat containing)
- CHADL (chondroadherin like)
- AMER2 (APC membrane recruitment protein 2)
- TRIM9 (tripartite motif containing 9)
- FEZ1 (fasciculation and elongation protein zeta 1)
- SCRG1 (stimulator of chondrogenesis 1)
- SYT11 (synaptotagmin 11)
- PACC1 (proton activated chloride channel 1)
- FIMP1 (fertilization-influencing membrane protein 1)
- PCBP4 (poly(rC) binding protein 4)
- HEY1 (hes related family bHLH transcription factor with YRPW motif 1)
- CLIP3 (CAP-Gly domain containing linker protein 3)
- SOX8 (SRY-box transcription factor 8)
- CACNG7 (calcium voltage-gated channel auxiliary subunit gamma 7)
- TSPAN7 (tetraspanin 7)
